PMC5864870 F1
Homo sapiens, Enrichr library PFOCR Pathways 2023

Study: PMC5864870
Set type: genes read from a pathway figure of a published paper
Resource: https://pfocr.wikipathways.org/

Genes (9):
SV2A, MGMT, PIK3CD, BCL2, JUN, MTOR, PLK1, EGFR, CLIC1
